Organism: Macaca mulatta
Source: Gene Ontology annotations
Aspect: biological process
Evidence codes: IEA electronic annotation

Genes annotated directly (1):
- RHOA (ras homolog family member A): involved in, IEA

GO term: aortic valve formation
The developmental process pertaining to the initial formation of the aortic valve from unspecified parts. This process begins with the specific processes that contribute to the appearance of the discrete structure and ends when the structural rudiment is recognizable.
Identifier: GO:0003189
Parent terms: is a heart valve formation; part of aortic valve morphogenesis
